adenosine 5'-monophosphoramidase activity
Bos taurus, Gene Ontology annotations

Catalysis of the reaction: adenosine 5'-monophosphoramidate + H2O = AMP + NH4+. Other substrates include AMP-morpholidate, AMP-N-alanine methyl ester and AMP-alpha-acetyl lysine methyl ester.

Identifier: GO:0043530
Synonyms: adenosine 5' monophosphoramidase activity; adenosine 5'-monophosphoramidate hydrolase activity
Parent terms: is a hydrolase activity, acting on carbon-nitrogen (but not peptide) bonds, in linear amides
Aspect: molecular function
Evidence codes: IEA electronic annotation; ISS sequence or structural similarity

Genes annotated directly (4):
- FHIT (fragile histidine triad diadenosine triphosphatase): enables, ISS; IEA
- HINT1 (histidine triad nucleotide binding protein 1): enables, ISS; IEA
- HINT2 (histidine triad nucleotide binding protein 2): enables, ISS; IEA
- HINT3 (histidine triad nucleotide binding protein 3): enables, IEA; ISS
